# maintenance of presynaptic active zone structure

Organism: Mus musculus
Source: Gene Ontology annotations
Aspect: biological process
Evidence codes: IBA biological aspect of ancestor; IEA electronic annotation; IMP mutant phenotype

A process which maintains the organization and the arrangement of proteins at the active zone to ensure the fusion and docking of vesicles and the release of neurotransmitters.

Genes annotated directly (3):
- Erc1 (ELKS/RAB6-interacting/CAST family member 1): involved in, IBA
- Erc2 (ELKS/RAB6-interacting/CAST family member 2): involved in, IBA
- Rab3a (RAB3A, member RAS oncogene family): acts upstream of or within, IMP PMID:11359932

Genes annotated directly: involved in, IEA (7):
- Rimbp2 (RIMS binding protein 2)
- Rims2 (regulating synaptic membrane exocytosis 2)
- Pclo (piccolo (presynaptic cytomatrix protein))
- Rims3 (regulating synaptic membrane exocytosis 3)
- Rims1 (regulating synaptic membrane exocytosis 1)
- Ctbp2 (C-terminal binding protein 2)
- Bsn (bassoon)

Identifier: GO:0048790
Synonyms: maintenance of pre-synaptic active zone structure
Parent terms: is a maintenance of synapse structure; is a presynaptic active zone organization
